GO term: N(1)-acetylpolyamine oxidase activity
Species: Macaca mulatta
Database: Gene Ontology annotations
Description: Catalysis of the reaction: N(1)-acetylspermine + O2 + H2O = 3-acetamidopropanal + spermidine + H2O2. Also converts N(1)-acetylspermidine to putrescine, and N(1),N(12)-diacetylspermine to N(1)-acetylspermidine.
Identifier: GO:0052903
Parent terms: is a polyamine oxidase activity
Aspect: molecular function
Evidence codes: IEA electronic annotation

Genes annotated directly (2):
- MTG1 (mitochondrial ribosome associated GTPase 1): enables, IEA
- PAOX (polyamine oxidase): enables, IEA
